Transcription factor: FOXD4L1 (forkhead box D4 like 1)
Species: Homo sapiens
Database: ChEA3 tissue library, breast
Content: genes co-expressed with the factor in samples of this tissue

Co-expressed genes (300):
TSSK4, SLC35G6, GNAI2P2, RP11-575C1.1, MYO5BP1, NODAL, LRRN4, OR52L1, OR10X1, TAS2R41, IGKV3D-34, IGKV3-34, RP11-861L17.2, CTD-3073N11.7, PKP4P1, RP11-188P8.3, AC073465.2, RP11-466G12.2, AC000362.1, RP11-275A14.1, AC084290.2, AC005033.6, RP11-63N3.2, PPP1R26P3, RP11-343C2.10,
AC062016.1, MTND1P31, RP11-707E21.1, SNX18P5, SLC7A15P, RP11-144M17.1, MTND5P3, MAGEA13P, RP11-597A11.3, ABCC12, RP11-129H15.1, IGHV3OR16-12, RP11-109L13.1, PARD6A, FSHR, RP5-930J4.5, MYO5BP3, PPP1R26P5, RPL3P1, RP11-311P8.2, TEDDM2P, MYO5BP2, RPL36AP13, RP11-201K10.3, MTND2P25,
RP4-736I12.1, SNRPGP16, RPL26P35, HIC2, C3orf85, CORO7, SUB1P4, IMPDH1P10, FCF1P9, OR51B8P, TRBV7-1, RPL6P8, RP11-775B15.3, EIF3IP1, OR1D4, SH2D6, DNAJC18, IFT52, AC005943.2, OR7E130P, PPP1R26P1, RP11-762J3.1, RPL17P40, RP1-209B5.2, AK6P2,
SDAD1P2, LYZL6, RP11-337C18.4, NACAP6, DNTT, RP11-642D6.1, PEBP1P3, GLYCAM1, RPL18P13, SSU72P1, IFFO1, AC139103.1, EQTN, FAM231A, KCNA4, NANOGP8, RP11-107C16.2, GARIN3, RP11-457D20.2, RP3-492P14.2, NBPF22P, NONO, OR5P2, RP11-166J22.1, RP11-452K20.1,
OR7A11P, CH17-128G5.1, UBAP1, OR11H13P, KYAT1, RPL7P3, SLC9A3P1, PNLDC1, TDGP1, ASS1P2, KRT18P26, KCTD16, RP11-548N1.1, SLC25A31, NPAP1P4, OR5BK1P, OR5M9, RP11-1267H10.2, MAP1LC3B, RP11-434H6.2, ZPBP, DOK4, DUS4L, UBE2H, RP11-51C14.1,
RP11-294C11.8, MRPL42P6, CTA-150C2.20, RPL30P1, SPATA19, LGALS13, S100Z, NR1D2, MED29, NME9, HECA, RP11-317B17.3, AC010967.1, GSTZ1, RP11-325P15.2, RP11-122L4.2, PTGER4P3, RP11-468N14.11, RP11-448N11.3, OR4A9P, SLC6A6, RP11-694I15.7, RP11-436J20.1, RBM11P1, AC068491.3,
OR6M3P, SVOPL, RP11-49C9.2, RIMKLA, VPREB3, ZNF804B, SNX32, PRDM16, HAS1, OR4M1, CYP4F10P, NDUFS5P4, FOXD4L4, TMPRSS5, KCNH4, EXOC5, ZNF155, DVL2, AC006366.3, OR13C9, PAX7, DEDD, NUDT2, ZNF764, FADS2B,
FAM53A, GCNT1P5, FBP2P1, RP11-167N24.3, LAT, PSMC1P10, TIMM44, CYP2B6, PSMC1P8, PLPPR1, RP11-137F15.1, MTCO3P8, ACD, OR6U2P, RP11-114H24.4, LRGUK, MTATP6P18, AC006026.1, GLULP5, OR5M11, FTHL18P, JMJD6, RP11-407P15.2, PCSK7, ZNF487,
AC213203.1, STAG3, FOXD4L5, GDF9, UBE2F-SCLY, PIH1D1, CDK5R1, FOXD4L3, AC013268.4, RP11-654F3.1, AP004289.1, HMGB3P10, MTFR2, GHRL, JCHAINP1, TACR2, MTHFD1, RP11-142L1.3, CCDC73, ZSCAN25, SLC26A11, PRF1, OR52S1P, MPPED2, COXFA4P2,
HSD17B3, RP11-763B22.3, VN1R80P, OSGEP, SUMO1P2, RP11-366M4.11, RSPH10B, TAAR1, THAP10, ZNF446, FAM3A, BP-21201H5.1, ARID3B, DRC11L, NAT16, ULK4P1, CXXC1, FOXD4, GARIN1B, RP11-1070B7.1, UBE2O, RP11-65E22.2, ZNF79, MAML3, OR10G1P,
RP11-400K9.2, FCGR2B, RBM4B, MTND4LP18, AC093107.7, CTD-2146O16.1, RIC8A, RP4-814D15.1, SPINK13, MTCO1P55, WBP1LP8, PRKCE, RP11-751K21.1, ITGB1BP2, AC004980.10, OR4A14P, AC004967.7, ADAM30, RAB6C-AS1, PTCD2, RP11-480G7.2, AC005281.1, LHX3, ARF3, ZNF57,
MTCO1P24, RP11-126O22.7, CTB-60B18.10, FAM209B, C6orf52, CFAP276, RP11-550C4.4, FARSBP1, CYB561D1, MED20, FHIP1B, SLC38A1, SNX18P12, RP5-1065J22.4, RP11-434D2.9, PLIN5, GPR151, CTNNA2, PHF19, AC009541.1, LMO7DN, ZNF563, RP11-777B9.1, QRSL1P3, CTC-281F24.5
